Phenotype: duplicated cement gland
Species: Xenopus laevis
Database: Xenbase phenotype annotations
Description: Any abnormal duplication of the cement gland.
Identifier: XPO:0115796
Synonyms: abnormal duplication of cement gland; abnormally duplicated cement gland

Genes whose perturbation gives this phenotype (3):
- hwa.L (huluwa L homeolog): mRNA injection PMID:38968117
- smurf2.L (SMAD specific E3 ubiquitin protein ligase 2 L homeolog): mRNA injection PMID:22674516
- smurf2.S (SMAD specific E3 ubiquitin protein ligase 2 S homeolog): mRNA injection PMID:22674516
